Organism: Homo sapiens
Source: Enrichr library Rummagene signatures
Set type: gene sets mined from supplementary tables of open-access papers
Resource: https://rummagene.com/

Labelled down (979):
GLDC, BRCA1, HSPD1, GABRA5, DBN1, TBCE, RPS13, SNAPC1, ABCF1, MDK, SPC25, CDKN3, BCL9, RPS24, THAP12, KHDRBS1, ASCL1, DHX30, TNFRSF10D, SMARCA5, EIF3E, HSD17B10, NUCLEOLIN, BIRC5, RPLP2,
RBBP8, SSRP1, CBX1, ZNF124, FKBP4, TTC3, TBP, APEX1, E2F3, TFAP4, MTF2, RPS2, SAC3D1, BUB1, KIF2C, TENT4A, ATP5MC1, HNRNPAB, POM121, EIF3H, NUP153, UBE2I, NUP188, FASN, RRP9,
METTL18, H2AZ1, CHD4, HNRNPCL2, DHX15, IPO7, NDC80, BCL7A, TFDP3, SRPK1, UTP18, MYCN, LSM4, USP7, ARMC6, RFC2, RUVBL1, CSE1L, PRR3, FUS, ACVR2B, MTHFD1, H4C15, UBA2, LBR,
RPL15, DDX49, UNG, HCFC1, BYSL, SNRPD2, UQCRFS1P1, PSMG1, GFRA2, CDC6, NDUFS6, KDM1A, LSM6, SPAG5, FADS1, CBX5, ERH, H2BC5, THOP1, MKI67, GCN1, PTTG2, ZBTB5, ACP1, NELL2,
RAD54L, POLR2D, VEZF1, NFX1, PRPF40A, MTMR4, DHFR, TOMM40, RPL37AP8, NEMP1, PRPF6, RNPS1, PRIM2, MCM4, UBE2E1, NCAPD3, COIL, CAND1, TATDN2, CCT5, RPS11, DHX38, CDC23, HOXD8, CETN3,
ZNF821, SNRNP200, TKT, NUP133, PCBP4, STAU1, XPO1, HNRNPA0, SSBP1, TSR1, ZNF600, NGDN, ANP32A, RBPJ, MRPL3, BAZ1A, SIAH1, TBC1D30, LRRN3, ZBTB39, EIF2S1, EXO1, HNRNPR, MRPS27, COX5A,
SNRPC, UBXN7, H2AZ2, PA2G4, HMGB3, CTCF, BCLAF1, RPL37, CTPS1, SNRPF, ZNF718, RPL10A, FANCC, H4C12, PRKCI, CUX2, CDC25A, ATAD2B, CRMP1, SNRPD3, TMPO, HNRNPUL1, SENP3, ZNF629, POP7,
RPL8, CSTF3, PHF8, PSMA2, SNW1, UGT8, SIVA1, HADH, AURKB, SUGP1, HMMR, NUP88, SET, POLD1, HNRNPD, MCM5, PIGA, NOAZFP, MRPL23, EIF2S3, TNFRSF10B, KRT10, CHGA, POLA1, RECQL4,
EZH2, ALDH7A1, PHF21A, DDX11L8, BLM, TRAP1, SAMM50, MTREX, TTLL12, PTTG3P, RNASEH2B, IGF2BP3, DAXX, CNBP, MACROH2A1, UTP25, SLBP, UMPS, CDC25B, GRM8, MARCKSL1, LSM3, NAP1L1, ANP32CP, H4C3,
RTCB, PCNA, SLC30A9, MGA, TDG, LSM2, NASP, PPM1D, JRK, TTC28, CHEK2, POLD2, RPS16, SRSF2, RPS10, LMNB1, SSR4, NNT, PES1, PARP1, PPP2R2A, CDK19, PATZ1, PABPN1, SRSF3,
UBE2C, TAF4, FOXM1, TNFRSF10A, YJU2, LSM14A, MARK3, CAMKK2, PCLAF, TNPO1, H1-0, OXSR1, INTS1, FANCA, SMURF2, TAF5, ATP5PO, HIRIP3, ILF3, MEN1, ORC2, SF3B3, PSPH, AFAP1, AATF,
SAFB, RAD51C, MRPL12, HDAC2, MEIS1, H3C14, NMU, RPL23, NREP, DHPS, PAN2, RPL13A, TOX3, PRDX4, PRMT1, PSMC3IP, UCK2, PABPC3, AUTS2, ZBED4, PSMB7, ZNF8, GRIK5, SRSF6, FANCI,
DDB2, EP400, DHX57, RBBP4, CCT2, RRP1B, EDRF1, CCNF, RPL19, EIF4A3, BRD3OS, SMARCE1, SNRPE, PRIM1, SS18L1, G3BP1, FSCN1, DNAJB5, RFC4, NIPBL, TAF7, NUP155, ZNF473, BTBD2, PPP1CC,
POLE3, TFDP1, PABPC1, ZNF117, HDGF, ZFP37, RFC3, ZNF239, HNRNPC, FANCG, CCT8, POLR2F, ZNF22, SSR2, SMAD4, HOXD9, IPO5, URI1, RPS9, POLDIP3, NAP1L4, NME2P1, SETD2, SCRIB, RPS15A,
MYBL2, TWIST1, MSH2, PSMD3, TBCC, CENPA, MLLT3, THOC1, PSMC4, H2BC13, SCAP, HNRNPA1, WEE1, NPM1, ZNF880, NAE1, NCOA6, CAD, SDR39U1, PLK4, TCERG1, JARID2, RPL38, FARSA, RPL12,
GATA2, DDX23, RRM2, EIF3G, ADNP2, PRKAB1, TK1, ADGRL3, ANAPC5, EEF1G, ZNF136, ZKSCAN4, ZNF146, SETDB1, SOX11, HOXD3, BAZ1B, AHSA1, GTF2F1, RBM4, ALK, CAND2, DNAJC7, PRPF4, DNAJC9,
TPX2, SH3GL3, EBP, CKS2, SLC16A1, VARS1, EIF3M, LIG1, METAP1, RAE1, PWP1, NUP42, PARP2, BLMH, ICA1, DDX19B, SNRPA, LSM7, METAP2, PRPF3, CDK4, CDT1, EIF3B, EIF3F, STAG1,
PDE3B, UQCRFS1, HSPBP1, GPX7, EIF1AY, CDC45, GOT2, OIP5, TIPRL, EXOSC7, EIF5, EIF1, TOP2A, CDC20, MYL6B, KIF22, SMC3, CD24, POLR2I, BRCA2, CAPRIN1, RSL1D1, EXOSC8, ADGRL1, TRIM13,
EIF3K, PRDX2, ZKSCAN7, CNOT9, ZNF250, BOP1, PAFAH1B3, STOML2, ORC5, FAM171A1, JADE3, SLC5A6, PLK1, LAPTM4B, SRSF7, NTHL1, HMGN1, MDC1, RNASEH2A, RPL39L, RPS19, C1QBP, DCAF7, NUP62, RPL3,
H3C13, RBM39, CENPF, NUP50, MRPL33, COX7A2L, NSD2, POGZ, ELF2, SNRPA1, ELP1, TP53, PSMC5, TTF1, CCNA2, POLE, CHTOP, PRRC2B, NFYA, PRKRA, CDK6, IVNS1ABP, HNRNPDL, TMEM131L, ZNF32,
RAD1, RBM10, TOMM20, MPHOSPH9, LARS2, KHSRP, MIEF1, BRAP, NCAN, PDS5A, GSE1, MAPRE1, TRIM28, CCT6A, HNRNPA2B1, MAPKAPK5, RBM14, FUT9, RUVBL2, TROAP, MED12, H4C2, NCAPH, EIF1AX, SNRPB,
ANKLE2, ZCCHC14, QPRT, NUP210, PPAT, TMEM97, TRA2B, ZC3H14, ALMS1, H2AX, SNRPB2, POLG2, BMP7, IMPDH2, PRRC2C, H4C8, DEK, TMEFF1, TSTD2, SART3, BRD3, ZNF595, SMARCB1, CCNE1, CXADR,
CNOT2, RPL24, RANBP1, EIF3D, TCF3, RIF1, LMNB2, MED1, ATP5PF, NME4, NDUFS8, PHOX2B, LRRTM2, RPS3A, HNRNPCL1, DDX10, SMARCC1, DLG3, BGLAP, TYMS, ZNF852, CHD1, CHERP, NME1-NME2, ZBTB14,
H4C1, TM4SF4, NDUFV1, SRSF1, GMPS, SHMT2, CDC25C, HLTF, RPLP0, NUP160, IARS1, RAD21, MCM6, SMC1A, H4C4, IGBP1C, PRKDC, ZNHIT3, ZNF493, POM121B, PTMA, NUDT21, AIMP1, NIPSNAP1, PRCC,
SDC1, MTHFD2, CIZ1, TARBP2, ZNF708, RNF144A, NDUFB7, GRAMD4, MTA1, SOCS2, ZFHX3, FEN1, SAP30, ISL1, SETBP1, ZNF716, CASK, MCM3, POLR2B, RBM15B, RPLP1, ZMYM3, HSPE1, U2AF1, SART1,
PRKX, ZNF263, BRD8, NONO, CIT, KDM5B, RPL37A, TUFM, RACK1, UBE2S, SMCHD1, H4C11, GLB1L2, PTTG1, UCKL1, TCP1, STIL, ZNF670, DICER1, PHB1, RBM34, EXOSC2, CKB, ESPL1, NFYB,
RTF1, EIF1B, CCT4, PYCR1, EEF1B2, SNRPGP15, RBMX, SNRPG, LSM12, MPDU1, CCNI, MRPL9, MZF1, GNE, SETSIP, POLB, ZNF90, PAPOLA, TRO, CCNB1, LEPROTL1, RPLP0P6, CAMLG, TUG1, SF1,
TXNL1, PPID, POLA2, LRPPRC, FOXN3, CCNB2, DUT, RPIA, IDH2, NUDT1, DDX12P, ABCB7, GTSE1, KEAP1, UBXN1, ZWINT, RPS21, KIF14, RAD9A, RPL27A, BANF1, SLC4A7, GINS1, PCBP2, AIMP2,
PQBP1, ZNF3, PNN, SIAH2, NCBP2L, POLE2, BTF3, ATIC, RSRC2, FLAD1, ATP5MJ, XRCC5, URB2, SF3B2, NACA, WDR43, RPS7, SUPV3L1, HSF2, DKC1, FUBP3, SUGP2, EHMT2, RAN, DNMT1,
CELF1, RRM1, ZNF292, MCM7, DHX9, KHDC4, PRPF8, HMGA1, H4C5, HNRNPH3, TOP2B, SEPHS1, RPL9, HTATSF1, TRRAP, IQCB1, AKAP1, SYNCRIP, TTI1, NHP2, TAF11, RPA1, NOL4, PPM1G, LAS1L,
SLC1A2, CLK2, LARP7, HNRNPCL4, ADGRA3, STAU2, SCML2, ZMIZ1, NME2, BAG5, DHFR2, RPL18, NCAPD2, ADNP, LYRM1, TTK, H4C9, SGTA, GATA3, BPTF, H4C16, MCM2, VDAC2, CCT3, RPL30,
POM121C, HMGB2, WASF1, EWSR1, SP2, HIRA, RPP30, PRKY, IGBP1, ILF2, CDC7, ZC3H4, BUB1B, ZNF205, ODC1, FAU, LDHB, NOP56, TNFRSF10C, RFC5, TIMELESS, DDX39A, PLAGL2, CCND1, U2SURP,
CCNG2, TRIP13, NSA2, RBM14-RBM4, UBAP2L, RMND5A, GTF3C2, SMNDC1, ZNF652, LYSET, AKR1B1, KDELR2, EIF2S3B, MAD2L1, RPS5, PAF1, RO60, KDM3B, CNOT1, ASPHD1, KARS1, RPL13, PHB2, FEV, MPST,
ZNF248, TOPBP1, TOMM70, CCNE2, KIFC1, RBM42, SLC25A3, GGCT, SMAD5, AURKA, FTSJ1, RPL27, BCL11A, KIF23, CPSF4, POLR3D, TLK2, NELFA, VPS72, HIC2, SMARCA4, POU3F2, GABRB3, NCBP2, LYPLA1,
PTOV1, CENPE, RPL28, METTL13, GREB1, NUP93, HNRNPA1L3, RAB33A, HNRNPA3, CILK1, SPAST, RPL14, HOXD4, PAIP1, CHAF1A, BID, HINT1, GEMIN4, CCT7, FAM32A, ZKSCAN3, KLHL23, NAA10, AHCY, SRSF9,
H1-10, NVL, FBL, ARHGAP35, EEF1A2, SUMO2, PHF2, PFAS, UBTF, PRPF31, PAICS, DNAJA2, SLC25A5, PSMB5, VBP1, CS, CSRP2, H4C14, MSH6, NCBP1, PACS2, FOXK2, CLP1, TBX2, KATNB1,
TSPAN5, ZNF490, KIF11, RHOBTB3, NELFE, H4C6, KNTC1, ZNF726, HNRNPM, TBL3, RPL32, FAM193A, SLC27A2, IK, MAZ, NPM3, PPP2R5E, SMG7, FUBP1, H4C13, ZNF728, MRPL58, SMC4, USP1, PDCL,
POLR2H, RBBP5, RPS15, TRAIP, ZNF732, ADSL, EIF4G1, PASK, COX11, ZNF384, LIG3, NOLC1, TFAM, H3C15, EIF4B, ANP32B, DDX11, PRPSAP2, POP1, HNRNPU, USP10, VRK1, RAF1, CKAP5, BRD1,
SH2B2, RPS6, PTBP1, LSM5, HADHA, COPS3, MSANTD3-TMEFF1, ACTL6B, ZNF428, HNRNPA1L2, TCF12, RPL17, APC2, EEF2, SORD, DLGAP5, PRDX6, STARD7, ZNF24, NUP205, CEBPZ, HMGXB4, WDR18, FRG1, YLPM1,
ACTL6A, PSIP1, RPL4, CKS1B

Gene set: PMC3766266-1476-4598-12-70-S2.xlsx-Wang 34 down-Gene ID
Study: PMC3766266
